Organism: Homo sapiens
Source: Probes & Drugs

Targets (8):
- DNAB: biochemical pActivity 4.49
- EP300 (EP300 lysine acetyltransferase): biochemical pActivity 5.85
- HDAC3 (histone deacetylase 3): cellular pActivity 4.1
- IDO1 (indoleamine 2,3-dioxygenase 1): biochemical pActivity 5.22
- KAT2B (lysine acetyltransferase 2B): biochemical pActivity 5.44
- KAT8 (lysine acetyltransferase 8): biochemical pActivity 5.78
- NCOR2 (nuclear receptor corepressor 2): cellular pActivity 4.1
- RAD51 (RAD51 recombinase): biochemical pActivity 5.0

Compound: PD147993
